Organism: Homo sapiens
Source: DisGeNET, all sources
Class: Disease or Syndrome

Score 0.3 or more (3):
- PLAT (plasminogen activator, tissue type)
- SERPINC1 (serpin family C member 1)
- VWF (von Willebrand factor)

Score below 0.1, mostly text-mined (3):
- PCYT1A (phosphate cytidylyltransferase 1A, choline)
- C20orf181 (chromosome 20 putative open reading frame 181)
- CERNA3 (competing endogenous lncRNA 3 for miR-645)

Disease: Intracranial Thrombosis
UMLS: C0752143
